Gene set: doxoru
Species: Homo sapiens
Database: Enrichr library Enrichr Users Contributed Lists 2020
Set type: gene lists contributed by users
Resource: https://maayanlab.cloud/Enrichr

Genes (200):
AHR, APEX1, ARNT, ATF1, ATF2, ATF4, BCL6, BRCA1, CACYBP, CBFB, CBX5, CEBPB, CEBPD, CEBPE, CPEB1, CREB1, CREM, CRTC1, CRTC3, CRX, CTCF, E2F1, E2F4, E2F6, EGR1,
EIF4EBP1, ELF3, ELK1, ELK4, ESR1, ESR2, ETS1, ETS2, ETV4, FEV, FOS, FOXA1, FOXA2, FOXA3, FOXC1, FOXD1, FOXF1, FOXF2, FOXI1, FOXJ1, FOXL1, FOXM1, FOXO3, GABPA, GATA1,
GATA2, GATA3, GATA6, GFI1, GLI2, GTF2I, HIF1A, HINFP, HIVEP1, HLF, HMGA1, HNF1A, HNF1B, HNF4A, HNRNPK, HOXA5, HOXD9, IKZF1, INSM1, IRF1, IRF2, IRF7, IRF8, IRF9, JDP2,
JUN, JUND, KLF11, KLF13, KLF4, KLF5, LEF1, LTF, MAFB, MAPK14, MAX, MEF2A, MIB2, MIR133B, MIR210, MTF1, MXI1, MYB, MYCN, MYOD1, MYOG, MZF1, NCOA1, NFATC2, NFATC3,
NFE2, NFE2L1, NFE2L2, NFIA, NFIC, NFIL3, NFKB1, NFYA, NFYB, NHLH1, NKX2-8, NKX3-1, NME1-NME2, NME2, NME2P1, NR1H2, NR1H3, NR1I2, NR2C2, NR2F1, NR3C1, NR4A2, NR5A1, NR5A2, NRF1,
PAX6, PBX1, PCBP1, PDX1, PGR, PITX1, PITX2, PLAG1, PLAU, POU1F1, POU2F1, POU2F2, POU3F1, PPARA, PPARG, PRDM1, PURA, RARA, RBPJ, REL, RELA, RELB, REPIN1, REST, RORB,
RREB1, RUNX1, RUNX2, RXRA, SAMD9L, SMAD3, SMAD4, SMARCA2, SNAI1, SNAI2, SND1, SOX10, SOX2, SOX9, SP1, SP3, SPI1, SPIB, SREBF1, SREBF2, SRF, SRY, STAT1, STAT3, STAT5B,
TBP, TCF3, TCF4, TEAD1, TEAD2, TEAD4, TFAP2A, TFAP2C, TFAP2D, THRA, THRB, TP53, TP63, UBTF, USF1, USF2, WT1, XBP1, YY1, ZBTB16, ZBTB7A, ZFHX3, ZNF148, ZNF281, ZNF354C
